Organism: Xenopus tropicalis
Source: Gene Ontology annotations
Aspect: biological process
Evidence codes: IBA biological aspect of ancestor

Genes annotated directly (2):
- slc2a1 (solute carrier family 2 (facilitated glucose transporter), member 1): involved in, IBA
- lep (leptin): involved in, IBA

Further genes annotated to more specific terms (42):
- appl1 (adaptor protein, phosphotyrosine interacting with PH domain and leucine zipper 1)
- bcar3 (BCAR3, NSP family adaptor protein)
- bglap (bone gamma-carboxyglutamate protein)
- c2cd5 (C2 calcium-dependent domain containing 5)
- cav2 (caveolin 2)
- dennd4c (DENN domain containing 4C)
- foxc2 (forkhead box C2)
- foxo1 (forkhead box O1)
- grb10 (growth factor receptor bound protein 10)
- grb14 (growth factor receptor bound protein 14)
- grb2 (growth factor receptor bound protein 2)
- gsk3a (glycogen synthase kinase 3 alpha)
- gsk3b (glycogen synthase kinase 3 beta)
- igf1r
- insig1
- insig2
- insr
- insrr
- irs1
- irs2
- irs4
- LOC100498409
- lpin1 (lipin 1)
- lpin2 (lipin 2)
- lpin3 (lipin 3)
- mtcl2 (microtubule crosslinking factor 2)
- pck1 (phosphoenolpyruvate carboxykinase 1)
- pck2 (phosphoenolpyruvate carboxykinase 2 (mitochondrial))
- pdk4 (pyruvate dehydrogenase kinase 4)
- pdpk1 (3-phosphoinositide dependent protein kinase 1)
- pik3r1 (phosphoinositide-3-kinase regulatory subunit 1)
- pik3r2 (phosphoinositide-3-kinase regulatory subunit 2)
- pik3r3 (phosphoinositide-3-kinase regulatory subunit 3)
- pklr (pyruvate kinase L/R)
- pkm (pyruvate kinase M1/2)
- rps6kb1 (ribosomal protein S6 kinase B1)
- slc39a14 (solute carrier family 39 (zinc transporter), member 14)
- socs7 (suppressor of cytokine signaling 7)
- stxbp4 (syntaxin binding protein 4)
- syap1 (synapse associated protein 1)
- tbc1d4 (TBC1 domain family member 4)
- trarg1 (trafficking regulator of GLUT4 (SLC2A4) 1)

GO term: response to insulin
Any process that results in a change in state or activity of a cell or an organism (in terms of movement, secretion, enzyme production, gene expression, etc.) as a result of an insulin stimulus. Insulin is a polypeptide hormone produced by the islets of Langerhans of the pancreas in mammals, and by the homologous organs of other organisms.
Identifier: GO:0032868
Synonyms: response to insulin stimulus
Parent terms: is a response to peptide hormone
Child terms with annotated genes: cellular response to insulin stimulus (42)
